USP42 (Homo sapiens): relations recorded in curated interaction databases

USP42 interacts with AHCYL1 (IntAct/BioGRID) [PMID 19615732, 33961781]; AMOT (IntAct/BioGRID) [PMID 19615732]; AURKA (BioGRID) [PMID 33669244]; BCOR (BioGRID) [PMID 26687479]; BMS1 (IntAct/BioGRID) [PMID 19615732]; CA2 (IntAct/BioGRID) [PMID 19615732]; CEP192 (BioGRID) [PMID 24613305]; CPEB2 (BioGRID) [PMID 34133714]; CPNE3 (IntAct/BioGRID) [PMID 19615732]; DIMT1 (IntAct/BioGRID) [PMID 19615732]; DPPA4 (BioGRID) [PMID 26687479]; EZH2 (BioGRID) [PMID 27634302]; FECH (IntAct/BioGRID) [PMID 19615732]; H2BC21 (BioGRID) [PMID 25336640]; H4C1 (BioGRID) [PMID 30804502]; H4C11 (BioGRID) [PMID 30804502]; H4C12 (BioGRID) [PMID 30804502]; H4C13 (BioGRID) [PMID 30804502]; H4C14 (BioGRID) [PMID 30804502]; H4C15 (BioGRID) [PMID 30804502]; H4C16 (BioGRID) [PMID 30804502]; H4C2 (BioGRID) [PMID 30804502]; H4C3 (BioGRID) [PMID 30804502]; H4C4 (BioGRID) [PMID 30804502]; H4C5 (BioGRID) [PMID 30804502].
USP42 interacts with H4C6 (BioGRID) [PMID 30804502]; H4C8 (BioGRID) [PMID 30804502]; H4C9 (BioGRID) [PMID 30804502]; HERC2 (IntAct/BioGRID) [PMID 19615732]; HRAS (BioGRID) [PMID 30655611]; JMJD6 (IntAct/BioGRID) [PMID 28514442, 33961781]; KPNA3 (IntAct/BioGRID) [PMID 19615732]; LRRC47 (IntAct/BioGRID) [PMID 19615732]; MAGEB2 (BioGRID) [PMID 33961781]; MDM2 (BioGRID) [PMID 22085928]; MRPS14 (IntAct/BioGRID) [PMID 19615732]; MRPS21 (IntAct/BioGRID) [PMID 19615732]; MRPS26 (IntAct/BioGRID) [PMID 19615732]; MRPS31 (IntAct/BioGRID) [PMID 19615732]; MRPS34 (IntAct/BioGRID) [PMID 19615732]; MRPS35 (IntAct/BioGRID) [PMID 19615732]; MYC (BioGRID) [PMID 36424410]; NANOG (BioGRID) [PMID 26687479]; NFKBIL1 (BioGRID) [PMID 33961781]; NR2C2 (BioGRID) [PMID 30463901]; PCGF1 (BioGRID) [PMID 26687479]; PLRG1 (IntAct/BioGRID) [PMID 19615732]; POU5F1 (BioGRID) [PMID 26687479]; PRKRA (BioGRID) [PMID 33961781]; PRNP (BioGRID) [PMID 36543142].
USP42 interacts with RAD50 (IntAct/BioGRID) [PMID 19615732]; RANBP9 (IntAct/BioGRID) [PMID 19615732]; RIOX1 (IntAct/BioGRID) [PMID 19615732]; RNF4 (BioGRID) [PMID 29180619]; RNF43 (BioGRID) [PMID 33786993]; RNPS1 (BioGRID) [PMID 33961781]; RPL11 (BioGRID) [PMID 33961781]; RPS3 (BioGRID) [PMID 33961781]; SNRNP40 (BioGRID) [PMID 37689310]; SPP1 (BioGRID) [PMID 22779921]; SRRM2 (IntAct/BioGRID) [PMID 19615732]; SRSF4 (BioGRID) [PMID 33961781]; SUZ12 (BioGRID) [PMID 27634302]; TEX10 (IntAct/BioGRID) [PMID 19615732]; TIPARP (BioGRID) [PMID 35439318]; TP53 (IntAct/BioGRID) [PMID 22085928]; UBC (BioGRID) [PMID 29576527]; VIRMA (BioGRID) [PMID 29507755]; WDR18 (IntAct/BioGRID) [PMID 19615732]; YTHDC2 (IntAct/BioGRID) [PMID 19615732]; YWHAQ (BioGRID) [PMID 20618440]; YWHAZ (IntAct) [PMID 20618440]; ZCCHC10 (BioGRID) [PMID 33961781]; ZEB1 (BioGRID) [PMID 29119051]; ZNRF3 (BioGRID) [PMID 33786993].